kallikrein-kinin cascade pathway
Rattus norvegicus, Rat Genome Database Pathway Ontology annotations

The kallikrein-kinin system (KKS) cascade generates several bioactive kinins with roles in vasodilation, release of inflammatory mediators and stimulation of sensory neurons. Kinins also play a role in the renal handling of sodium and water metabolism. In the latter case, the system parallels renin-angiotensin (RAS); the two systems can cross-talk.

Identifier: PW:0000526
Parent terms: is a signaling pathway pertinent to immunity; is a sensory system signaling pathway; is a peptide and protein metabolic pathway; part of cardiovascular system homeostasis pathway
Child terms with annotated genes: kinin signaling pathway (7)
Evidence codes: ISO sequence orthology

Genes annotated directly (17):
- Ace (angiotensin I converting enzyme): ISO PMID:16177542
- Serping1 (serpin family G member 1): ISO PMID:16177542
- Klkb1 (kallikrein B1): ISO PMID:16177542; ISO PMID:18396440
- Xpnpep1 (X-prolyl aminopeptidase 1): ISO PMID:16177542
- Xpnpep2 (X-prolyl aminopeptidase 2): ISO PMID:16177542
- Klk1 (kallikrein 1): ISO PMID:16177542
- Cpm (carboxypeptidase M): ISO PMID:16177542
- Prcp (prolylcarboxypeptidase): ISO PMID:18396440
- Cpn1 (carboxypeptidase N subunit 1): ISO PMID:16177542
- Kng1 (kininogen 1): ISO PMID:16177542
- Serpina4 (serpin family A member 4): ISO PMID:16177542
- Mme (membrane metallo-endopeptidase): ISO PMID:16177542
- Bdkrb2 (bradykinin receptor B2): ISO PMID:16177542
- Kng2 (kininogen 2): ISO PMID:16177542
- F12 (coagulation factor XII): ISO PMID:16177542
- A2m (alpha-2-macroglobulin): ISO PMID:16177542
- Bdkrb1 (bradykinin receptor B1): ISO PMID:16177542

Further genes annotated to more specific terms (3):
- Arrb1 (arrestin, beta 1)
- Arrb2 (arrestin, beta 2)
- Grk4 (G protein-coupled receptor kinase 4)
